Compound: SCH51866
Species: Homo sapiens
Database: Probes & Drugs

Targets (6):
- PDE7B (phosphodiesterase 7B): inhibitor; biochemical pActivity 5.8
- PDE5A (phosphodiesterase 5A): inhibitor; biochemical pActivity 7.2
- PDE1B (phosphodiesterase 1B): inhibitor; biochemical pActivity 7.2
- PDE1A (phosphodiesterase 1A): inhibitor; biochemical pActivity 7.2
- PDE9A (phosphodiesterase 9A): inhibitor; biochemical pActivity 5.8
- PDE1C (phosphodiesterase 1C): inhibitor; biochemical pActivity 7.2
